# mutism

Organism: Homo sapiens
Source: Harmonizome dataset DISEASES Text-mining Gene-Disease Association Evidence Scores
Set type: disease
Association: gene-disease associations from automated text-mining of biomedical literature
Measurement: association by text-mining

A speech disorder that involves a complete inability to speak. (Human Disease Ontology, DOID_4189)

Genes (26):
- ACOX3 (acyl-CoA oxidase 3, pristanoyl)
- FANCL (FA complementation group L)
- POLD1 (DNA polymerase delta 1, catalytic subunit)
- ATP1A3 (ATPase Na+/K+ transporting subunit alpha 3)
- HIF3A (hypoxia inducible factor 3 subunit alpha)
- DRD5 (dopamine receptor D5)
- TXNDC9 (thioredoxin domain containing 9)
- SH2B3 (SH2B adaptor protein 3)
- QDPR (quinoid dihydropteridine reductase)
- BCS1L (BCS1 ubiquinol-cytochrome c reductase complex chaperone)
- MAPT (microtubule associated protein tau)
- PNMA2 (PNMA family member 2)
- GAD2 (glutamate decarboxylase 2)
- CP (ceruloplasmin)
- HSD11B2 (hydroxysteroid 11-beta dehydrogenase 2)
- HTR1A (5-hydroxytryptamine receptor 1A)
- MGP (matrix Gla protein)
- CBS (cystathionine beta-synthase)
- CABIN1 (calcineurin binding protein 1)
- PIK3C2A (phosphatidylinositol-4-phosphate 3-kinase catalytic subunit type 2 alpha)
- PSEN1 (presenilin 1)
- GFAP (glial fibrillary acidic protein)
- MB (myoglobin)
- AVP (arginine vasopressin)
- SYP (synaptophysin)
- TRH (thyrotropin releasing hormone)
